# Atrial septal defect (part 2 of 2)

Organism: Homo sapiens
Source: Human Phenotype Ontology gene annotations

Atrial septal defect (ASD) is a congenital abnormality of the interatrial septum that enables blood flow between the left and right atria via the interatrial septum.

Genes with this phenotype in their diseases, continued:
- UBE3B: oculocerebrofacial syndrome, Kaufman type (OMIM:244450, 2/4)
- EIF2AK3: Wolcott-Rallison syndrome (ORPHA:1667, very rare)
- GJA5: chromosome 1q21.1 deletion syndrome (OMIM:612474, 1/21)
- LARP7: Alazami syndrome (ORPHA:319671, occasional)
- PLXND1: Common arterial trunk (ORPHA:3384, occasional)
- DHRS3: craniosynostosis-scoliosis syndrome (OMIM:621499, 2/8)
- ERCC4: Fanconi anemia (ORPHA:84, occasional)
- ARVCF: 22q11.2 deletion syndrome (ORPHA:567, very frequent)
- SPECC1L: SPECC1L-related hypertelorism syndrome (ORPHA:1519, occasional); Teebi hypertelorism syndrome 1 (OMIM:145420, 1/2)
- PRKACB: Ellis-Van Creveld syndrome (ORPHA:289, frequent)
- TBX2: vertebral anomalies and variable endocrine and T-cell dysfunction (OMIM:618223, 1/4)
- COL1A2: Cardiac-valvular Ehlers-Danlos syndrome (ORPHA:230851, occasional)
- ATN1: congenital hypotonia, epilepsy, developmental delay, and digital anomalies (OMIM:618494, 2/8)
- RAB23: RAB23-related Carpenter syndrome (OMIM:201000)
- RPL18: Diamond-Blackfan anemia (ORPHA:124, occasional)
- PGAP2: hyperphosphatasia with impaired intellectual development syndrome 3 (OMIM:614207, 1/2)
- BRCA1: Fanconi anemia (ORPHA:84, occasional)
- DMRT2: spondylocostal dysostosis 7 (OMIM:621523, 1/1)
- KDM2B: neurodevelopmental disorder with congenital cardiac defects and variable renal and ocular abnormalities (OMIM:621474, 7/11)
- SYT1: Infantile hypotonia-oculomotor anomalies-hyperkinetic movements-developmental delay syndrome (ORPHA:522077, occasional)
- KAT6A: KAT6-related intellectual disability-craniofacial anomalies-cardiac defects syndrome (ORPHA:457193, frequent); autosomal dominant intellectual disability-craniofacial anomalies-cardiac defects syndrome (OMIM:616268, 4/8)
- RRAS: Noonan syndrome (ORPHA:648, occasional)
- FLNA: otopalatodigital syndrome type 2 (OMIM:304120, 1/1); Melnick-Needles syndrome (OMIM:309350, 1/1)
- ZNF341: hyper-IgE recurrent infection syndrome 3, autosomal recessive (OMIM:618282, 1/11)
- CHD4: Sifrim-Hitz-Weiss syndrome (OMIM:617159, 2/5)
- RAD21: Cornelia de Lange syndrome (ORPHA:199, occasional)
- BRCA2 (BRCA2 DNA repair associated): Fanconi anemia (ORPHA:84, occasional)
- POR: Antley-Bixler syndrome without genital anomalies or disordered steroidogenesis (OMIM:207410)
- BUD23: Williams syndrome (ORPHA:904, occasional)
- APC2: Sotos syndrome (ORPHA:821, occasional)
- TALDO1 (transaldolase 1): Transaldolase deficiency (ORPHA:101028, occasional); transaldolase deficiency (OMIM:606003)
- TBX5: Holt-Oram syndrome (ORPHA:392, frequent); Holt-Oram syndrome (OMIM:142900, 50/52)
- MAP2K2: cardiofaciocutaneous syndrome 1 (OMIM:115150, 3/17); Cardiofaciocutaneous syndrome (ORPHA:1340, very frequent)
- SKIC2: Trichohepatoenteric syndrome (ORPHA:84064, very rare)
- SHOC2: Noonan syndrome-like disorder with loose anagen hair 1 (OMIM:607721, 12/36)
- TSR2: Diamond-Blackfan anemia (ORPHA:124, occasional)
- VAC14 (VAC14 component of PIKFYVE complex): Yunis-Varon syndrome (ORPHA:3472, occasional)
- SLC29A3: H syndrome (OMIM:602782, 2/10)
- MEGF8: MEGF8-related Carpenter syndrome (OMIM:614976, 1/5)
- TLL1 (tolloid like 1): atrial septal defect 6 (OMIM:613087, 3/3)
- FAAP100: Fanconi anemia (ORPHA:84, occasional)
- CUX1: global developmental delay with or without impaired intellectual development (OMIM:618330, 1/9)
- PTEN: Juvenile polyposis of infancy (ORPHA:79076, occasional)
- RNU5B-1: neurodevelopmental disorder with seizures and joint laxity (OMIM:621302, 2/2)
- CRKL: Distal 22q11.2 microdeletion syndrome (ORPHA:261330, occasional)
- PLD1: cardiac valvular defect, developmental (OMIM:212093, 1/6)
- ITPR1: spinocerebellar ataxia type 29 (OMIM:117360, 1/1)
- CTCF: CTCF-related neurodevelopmental disorder (OMIM:615502, 7/10); CTCF-related neurodevelopmental disorder (ORPHA:363611, frequent)
- INSR: Rabson-Mendenhall syndrome (ORPHA:769, occasional)
- SOX11: Coffin-Siris syndrome (ORPHA:1465, occasional)
- ARHGAP31: Adams-Oliver syndrome 1 (OMIM:100300)
- DPH2: Craniofacial dysplasia-short stature-ectodermal anomalies-intellectual disability syndrome (ORPHA:459061, occasional)
- PPP1R21: neurodevelopmental disorder with hypotonia, facial dysmorphism, and brain abnormalities (OMIM:619383, 2/6)
- PIEZO1: lymphatic malformation 6 (OMIM:616843, 1/10)
- SON: ZTTK syndrome (OMIM:617140, 1/7); ZTTK syndrome (ORPHA:500150, occasional)
- STRADA: Polyhydramnios-megalencephaly-symptomatic epilepsy syndrome (ORPHA:500533, occasional); polyhydramnios, megalencephaly, and symptomatic epilepsy (OMIM:611087, 4/16)
- GPX4: spondylometaphyseal dysplasia, Sedaghatian type (OMIM:250220)
- SRCAP: Floating-Harbor syndrome (ORPHA:2044, very rare); Floating-Harbor syndrome (OMIM:136140, 1/13)
- BUB1: Mosaic variegated aneuploidy syndrome (ORPHA:1052, occasional)
- CEP57: Mosaic variegated aneuploidy syndrome (ORPHA:1052, occasional); mosaic variegated aneuploidy syndrome 2 (OMIM:614114, 1/4)
- UBR1 (ubiquitin protein ligase E3 component n-recognin 1): Johanson-Blizzard syndrome (OMIM:243800)
- EPG5: Vici syndrome (OMIM:242840, 2/27)
- BCR: Distal 22q11.2 microdeletion syndrome (ORPHA:261330, occasional)
- EP300: Rubinstein-Taybi syndrome due to EP300 haploinsufficiency (ORPHA:353284, occasional); Rubinstein-Taybi syndrome due to CREBBP mutations (OMIM:180849)
- HNRNPK: Neurodevelopmental disorder-craniofacial dysmorphism-cardiac defect-skeletal anomalies syndrome due to a point mutation (ORPHA:453504, occasional); Neurodevelopmental disorder-craniofacial dysmorphism-cardiac defect-skeletal anomalies syndrome due to 9q21.3 microdeletion (ORPHA:352665, occasional)
- XYLT2: spondylo-ocular syndrome (OMIM:605822, 2/2)
- NELFA: Wolf-Hirschhorn syndrome (ORPHA:280, frequent)
- KIF15: 21q22.11q22.12 microdeletion syndrome (ORPHA:261323, occasional)
- KAT8: Li-Ghorbani-Weisz-Hubshman syndrome (OMIM:618974, 1/9)
- ESCO2: Roberts-SC phocomelia syndrome (OMIM:268300)
- SMARCE1: Coffin-Siris syndrome 5 (OMIM:616938); Coffin-Siris syndrome (ORPHA:1465, occasional)
- SLC6A11: Proximal 3p25.3 microdeletion syndrome (ORPHA:435638, occasional)
- SNRPB: cerebrocostomandibular syndrome (OMIM:117650, 3/16)
- UBR7: Li-Campeau syndrome (OMIM:619189, 1/7)
- KMT2D: Kabuki syndrome 1 (OMIM:147920, 6/15); choanal atresia-athelia-hypothyroidism-delayed puberty-short stature syndrome (OMIM:620186, 1/9); Kabuki syndrome (ORPHA:2322, occasional)
- EPHB4: lymphatic malformation 7 (OMIM:617300, 6/11)
- CPLX1: Wolf-Hirschhorn syndrome (ORPHA:280, frequent); Wolf-Hirschhorn syndrome (OMIM:194190, 27%)
- EFTUD2: mandibulofacial dysostosis-microcephaly syndrome (OMIM:610536); Mandibulofacial dysostosis-microcephaly syndrome (ORPHA:79113, occasional)
- MAP3K7: cardiospondylocarpofacial syndrome (OMIM:157800, 1/6)
- CCDC22: Ritscher-Schinzel syndrome 2 (OMIM:300963, 1/5); 3C syndrome (ORPHA:7, frequent)
- KDM5B: intellectual developmental disorder, autosomal recessive 65 (OMIM:618109)
- FLCN: Potocki-Lupski syndrome (OMIM:610883)
- DNMT3A: Tatton-Brown-Rahman syndrome (ORPHA:404443, occasional); Tatton-Brown-Rahman overgrowth syndrome (OMIM:615879, 2/13)
- RFWD3: Fanconi anemia (ORPHA:84, occasional)
- PCGF2: turnpenny-fry syndrome (OMIM:618371)
- PIGA: multiple congenital anomalies-hypotonia-seizures syndrome 2 (OMIM:300868, 2/3)
- HYAL2: Muggenthaler-Chowdhury-Chioza syndrome (OMIM:621063, 1/6)
- SOX17: primary pulmonary hypertension 7 (OMIM:621248, 10/39)
- GTF2IRD2: Williams syndrome (ORPHA:904, occasional)
- ASXL2: Shashi-Pena syndrome (OMIM:617190, 3/6)
- VPS35L: 3C syndrome (ORPHA:7, frequent)
- ZBTB7A: macrocephaly, neurodevelopmental delay, lymphoid hyperplasia, and persistent fetal hemoglobin (OMIM:619769, 2/12)
- NOTCH2: Alagille syndrome due to a NOTCH2 point mutation (OMIM:610205)
- CHRM3: Prune belly syndrome (ORPHA:2970, occasional)
- SOS2: Noonan syndrome (ORPHA:648, occasional)
- FGFR2: Antley-Bixler syndrome without genital anomalies or disordered steroidogenesis (OMIM:207410)
- ARID2: Coffin-Siris syndrome 6 (OMIM:617808, 1/4); Coffin-Siris syndrome (ORPHA:1465, occasional)
- GTF2IRD1: Williams syndrome (ORPHA:904, occasional)
- PAX3: Waardenburg syndrome type 3 (ORPHA:896, occasional)
- ECE1: Hirschsprung disease, cardiac defects, and autonomic dysfunction (OMIM:613870, 1/1)
- FOXC1: Axenfeld-Rieger syndrome type 3 (OMIM:602482)
- CIROZ (ciliated left-right organizer protein containing ZP-N domains): visceral heterotaxy 14 (OMIM:621080, 1/17)
- LZTR1: Noonan syndrome 10 (OMIM:616564, 5/19); Noonan syndrome (ORPHA:648, occasional); Noonan syndrome 2 (OMIM:605275, 7/8)
- RIT1: Noonan syndrome 8 (OMIM:615355, 11/16); Noonan syndrome (ORPHA:648, occasional)
- RPL5: Diamond-Blackfan anemia (ORPHA:124, occasional); Diamond-Blackfan anemia 6 (OMIM:612561, 3/20)
- NSD2: Wolf-Hirschhorn syndrome (ORPHA:280, frequent); Wolf-Hirschhorn syndrome (OMIM:194190, 27%)
- CSGALNACT1: skeletal dysplasia, mild, with joint laxity and advanced bone age (OMIM:618870, 1/2)
- SLX4: Fanconi anemia (ORPHA:84, occasional)
- CLCN3 (Cl-/H+ antiporter 3): neurodevelopmental disorder with hypotonia and brain abnormalities (OMIM:619512, 1/9)
- CCBE1: Hennekam lymphangiectasia-lymphedema syndrome 1 (OMIM:235510)
- DOT1L: Nil-Deshwar neurodevelopmental syndrome (OMIM:621265, 3/5)
- ZEB2: Mowat-Wilson syndrome (OMIM:235730)
- FANCE: Fanconi anemia (ORPHA:84, occasional)
- PEX2: peroxisome biogenesis disorder 5A (Zellweger) (OMIM:614866, 1/4)
- RPS15A: Diamond-Blackfan anemia (ORPHA:124, occasional)
- KDM5A (lysine demethylase 5A): El Hayek-Chahrour neurodevelopmental disorder (OMIM:620820, 2/9)
- DPH1: Craniofacial dysplasia-short stature-ectodermal anomalies-intellectual disability syndrome (ORPHA:459061, occasional)
- SEC24C: 22q11.2 deletion syndrome (ORPHA:567, very frequent)
- EVC2: Ellis-Van Creveld syndrome (ORPHA:289, frequent); Ellis-van Creveld syndrome (OMIM:225500)
- DLK1: Kagami-Ogata syndrome due to paternal uniparental disomy of chromosome 14 (ORPHA:96334, occasional)
- RPS17: Diamond-Blackfan anemia (ORPHA:124, occasional); Diamond-Blackfan anemia 4 (OMIM:612527)
- ZDHHC9: Lujan-Fryns syndrome (ORPHA:776, frequent)
- RAF1: Noonan syndrome (ORPHA:648, occasional); Noonan syndrome 5 (OMIM:611553, 11/34)
- PACS2: developmental and epileptic encephalopathy, 66 (OMIM:618067, 1/14)
- MAD2L2: Fanconi anemia (ORPHA:84, occasional)
- CIROP (ciliated left-right organizer metallopeptidase): visceral heterotaxy 12 (OMIM:619702, 5/21)
- IGF1R: growth delay due to insulin-like growth factor I resistance (OMIM:270450)
- EHMT1 (euchromatic histone lysine methyltransferase 1): Kleefstra syndrome 1 (OMIM:610253, 16/23)
- ABCD4: methylmalonic acidemia with homocystinuria, type cblJ (OMIM:614857, 1/2)
- TRAIP: Seckel syndrome 9 (OMIM:616777)
- BUB3: Mosaic variegated aneuploidy syndrome (ORPHA:1052, occasional)
- PTBP1: STAD syndrome (OMIM:621495, 1/1)
- SLF2: Atelis syndrome 1 (OMIM:620184, 1/7)
- COL1A1: combined osteogenesis imperfecta and Ehlers-Danlos syndrome 1 (OMIM:619115, 1/2)
- METTL27: Williams syndrome (ORPHA:904, occasional)
- HDAC8: Cornelia de Lange syndrome (ORPHA:199, occasional)
- WT1: Meacham syndrome (ORPHA:3097, occasional); Meacham Winn Culler Syndrome (OMIM:608978, 3/13)
- RELN: Lissencephaly syndrome, Norman-Roberts type (ORPHA:89844, occasional)
- CITED2: atrial septal defect 8 (OMIM:614433, 2/2)
- STRA6: microphthalmia, syndromic 9 (OMIM:601186)
- DOHH (deoxyhypusine hydroxylase): neurodevelopmental disorder with microcephaly, cerebral atrophy, and visual impairment (OMIM:620066, 1/5)
- HSPA9: even-plus syndrome (OMIM:616854, 2/3)
- GATA6: heart defects, congenital, and other congenital anomalies (OMIM:600001, 6/15); Pancreatic hypoplasia-diabetes-congenital heart disease syndrome (ORPHA:2255, very frequent)
- AMOTL1 (angiomotin like 1): craniofaciocardiohepatic syndrome (OMIM:621192, 7/7)
- MEIS2: Cleft palate-congenital heart defect-intellectual disability syndrome due to 15q14 microdeletion (ORPHA:261190, occasional); cardiac malformation, cleft lip/palate, microcephaly, and digital anomalies (OMIM:600987)
- MMP21: heterotaxy, visceral, 7, autosomal (OMIM:616749)
- CHST3: Larsen-like syndrome, B3GAT3 type (OMIM:245600)
- TBC1D24: DOORS syndrome (OMIM:220500, 2/30)
- TKT: Transketolase deficiency (ORPHA:488618, frequent); transketolase deficiency (OMIM:617044, 2/5)
- RPS7: Diamond-Blackfan anemia (ORPHA:124, occasional)
- NFIX: Marshall-Smith syndrome (OMIM:602535, 1/17)
- MLXIPL (MLX interacting protein like): Williams-Beuren syndrome (OMIM:194050, occasional)
- CPE: BDV syndrome (OMIM:619326, 1/3)
- GLI3: Pallister-Hall syndrome (ORPHA:672, occasional); Greig cephalopolysyndactyly syndrome (OMIM:175700, 1/1)
- AHI1: Joubert syndrome 3 (OMIM:608629, 1/4)
- WASHC5: 3C syndrome (ORPHA:7, frequent); Ritscher-Schinzel syndrome 1 (OMIM:220210)
- RASA2 (RAS p21 protein activator 2): Noonan syndrome (ORPHA:648, occasional)
- DPYSL5: 3C syndrome (ORPHA:7, frequent)
- ABL1: congenital heart defects and skeletal malformations syndrome (OMIM:617602, 3/6)
- GATA5: congenital heart defects, multiple types, 5 (OMIM:617912, 2/10)
- KIF11 (kinesin family member 11): Microcephaly-chorioretinopathy-lymphedema syndrome (ORPHA:2526, occasional)
- WDR37: neurooculocardiogenitourinary syndrome (OMIM:618652, 2/5)
- IFT172: Bardet-Biedl syndrome 20 (OMIM:619471, 1/1)
- PIK3R2: megalencephaly-polymicrogyria-polydactyly-hydrocephalus syndrome 1 (OMIM:603387)
- PIGF: onychodystrophy, osteodystrophy, impaired intellectual development, and seizures syndrome (OMIM:619356, 1/2)
- GJA1: oculodentodigital dysplasia (OMIM:164200, occasional); Hypoplastic left heart syndrome (ORPHA:2248, occasional)
- SMG8: Alzahrani-Kuwahara syndrome (OMIM:619268, 1/9)
- TASP1: Suleiman-El-Hattab syndrome (OMIM:618950, 1/4)
- FANCB: Fanconi anemia (ORPHA:84, occasional)
- GDF1: right atrial isomerism (OMIM:208530)
- MYH7: Ebstein malformation of the tricuspid valve (ORPHA:1880, very frequent)
- CDK10: Al Kaissi syndrome (OMIM:617694, 2/19)
- CHD7: CHARGE syndrome (OMIM:214800)
- PCNT: Microcephalic osteodysplastic primordial dwarfism type II (ORPHA:2637, occasional)
- TMEM147 (transmembrane protein 147): neurodevelopmental disorder with facial dysmorphism, absent language, and pseudo-pelger-huet anomaly (OMIM:620075, 1/22)
- KAT6B: Blepharophimosis-intellectual disability syndrome, SBBYS type (ORPHA:3047, frequent); genitopatellar syndrome (OMIM:606170); Genitopatellar syndrome (ORPHA:85201, occasional)
- WDR35: cranioectodermal dysplasia 2 (OMIM:613610)
- NFE2L2 (NFE2 like bZIP transcription factor 2): immunodeficiency, developmental delay, and hypohomocysteinemia (OMIM:617744, 2/4)
- IRX5: craniofacial dysplasia - osteopenia syndrome (OMIM:611174, 1/4)
- GP1BB: 22q11.2 deletion syndrome (ORPHA:567, very frequent)
- COG6: COG6-congenital disorder of glycosylation (OMIM:614576, 3/4)
- AGGF1: Capillary-lymphatic-venous malformation with segmental distribution (ORPHA:90308, occasional)
- TBX4: 17q23.1q23.2 microdeletion syndrome (ORPHA:261279, occasional)
- SMC3: Cornelia de Lange syndrome 3 (OMIM:610759, 4/16); Cornelia de Lange syndrome (ORPHA:199, occasional)
- EMILIN1: arterial tortuosity-bone fragility syndrome (OMIM:620908, 1/6)
- PIGN: multiple congenital anomalies-hypotonia-seizures syndrome 1 (OMIM:614080); Multiple congenital anomalies-hypotonia-seizures syndrome (ORPHA:280633, occasional)
- AHDC1: AHDC1-related intellectual disability - obstructive sleep apnea - mild dysmorphism syndrome (OMIM:615829, 2/6)
- RPS26: Diamond-Blackfan anemia (ORPHA:124, occasional)
- FANCM: Fanconi anemia (ORPHA:84, occasional)
- MEG3 (maternally expressed 3): Kagami-Ogata syndrome due to paternal uniparental disomy of chromosome 14 (ORPHA:96334, occasional)
- CHASERR: neurodevelopmental disorder with dysmorphic facies, absent speech and ambulation, and brain abnormalities (OMIM:621012, 1/1)
- NDUFB7: mitochondrial complex I deficiency, nuclear type 39 (OMIM:620135, 1/1)
- ATP6V1E1: autosomal recessive cutis laxa type 2C (OMIM:617402)
- TGFBR2: Loeys-Dietz syndrome 2 (OMIM:610168, 3/13)
- FGFR1: encephalocraniocutaneous lipomatosis (OMIM:613001)
- SMN1: spinal muscular atrophy, type 1 (OMIM:253300)
- RPL35: Diamond-Blackfan anemia (ORPHA:124, occasional)
- RPS20: Diamond-Blackfan anemia (ORPHA:124, occasional)
- USP9X (ubiquitin specific peptidase 9 X-linked): intellectual developmental disorder, X-linked 99, syndromic, female-restricted (OMIM:300968); X-linked female restricted facial dysmorphism-short stature-choanal atresia-intellectual disability (ORPHA:480880, occasional)
- ZNF699: DEGCAGS syndrome (OMIM:619488, 2/13)
- GLI1: Ellis-Van Creveld syndrome (ORPHA:289, frequent)
- FBXL4: mitochondrial DNA depletion syndrome 13 (OMIM:615471, 4/19)
- SLC25A24: Fontaine progeroid syndrome (OMIM:612289)
- PIGO: hyperphosphatasia with impaired intellectual development syndrome 2 (OMIM:614749, 1/3)
- RPS10: Diamond-Blackfan anemia (ORPHA:124, occasional)
- KATNB1: Lissencephaly syndrome, Norman-Roberts type (ORPHA:89844, occasional)
- MMP14: Multicentric osteolysis-nodulosis-arthropathy spectrum (ORPHA:371428, occasional)
- POLA1: X-linked intellectual disability, van Esch type (OMIM:301030, 1/9)
- JMJD1C: 22q11.2 deletion syndrome (ORPHA:567, very frequent)
- BUB1B: Mosaic variegated aneuploidy syndrome (ORPHA:1052, occasional); mosaic variegated aneuploidy syndrome 1 (OMIM:257300, 2/10)
- MAU2 (MAU2 sister chromatid cohesion factor): Cornelia de Lange syndrome 7 (OMIM:621570, 2/12); Cornelia de Lange syndrome (ORPHA:199, occasional)
- NIPA2: 15q11.2 microdeletion syndrome (ORPHA:261183, very rare)
- IPO8: VISS syndrome (OMIM:619472, 9/28)
- KLHL20 (kelch like family member 20): neurodevelopmental disorder with early-onset seizures, facial dysmorphism, and behavioral abnormalities (OMIM:621390, 1/1)
- LMNA (lamin A/C): Restrictive dermopathy (ORPHA:1662, occasional)
- UFD1: 22q11.2 deletion syndrome (ORPHA:567, very frequent)
- RPL31: Diamond-Blackfan anemia (ORPHA:124, occasional)
- ACADVL: Very long chain acyl-CoA dehydrogenase deficiency (ORPHA:26793, occasional)
- EOGT (EGF domain specific O-linked N-acetylglucosamine transferase): Adams-Oliver syndrome 4 (OMIM:615297, 1/5)
- COX7B: linear skin defects with multiple congenital anomalies 1 (OMIM:309801); linear skin defects with multiple congenital anomalies 2 (OMIM:300887, occasional)
- FBXO11: intellectual developmental disorder with dysmorphic facies and behavioral abnormalities (OMIM:618089, 1/20)
- FRYL: Pan-Chung-Bellen syndrome (OMIM:621049, 2/13)
- SIAH1: Buratti-Harel syndrome (OMIM:619314, 1/5)
- GATA4: atrial septal defect 2 (OMIM:607941, 23/24); ventricular septal defect 1 (OMIM:614429, occasional)
- LETM1: Wolf-Hirschhorn syndrome (ORPHA:280, frequent); Wolf-Hirschhorn syndrome (OMIM:194190, 27%)
- DLG5: Yuksel-Vogel-Bauer syndrome (OMIM:620703, 1/2)
- MMP2: Multicentric osteolysis-nodulosis-arthropathy spectrum (ORPHA:371428, occasional)
- TRAF7: cardiac, facial, and digital anomalies with developmental delay (OMIM:618164, 9/42)
- SMARCB1: Coffin-Siris syndrome (ORPHA:1465, occasional)
- VPS33A: mucopolysaccharidosis-plus syndrome (OMIM:617303, 7/13); Mucopolysaccharidosis-like syndrome with congenital heart defects and hematopoietic disorders (ORPHA:505248, frequent)
- ACTA2: multisystemic smooth muscle dysfunction syndrome (OMIM:613834, 1/5)
- RNU4ATAC: microcephalic osteodysplastic primordial dwarfism type I (OMIM:210710, 1/10)
- SLC38A3: developmental and epileptic encephalopathy 102 (OMIM:619881, 1/10)
- RPL15: Diamond-Blackfan anemia (ORPHA:124, occasional)

Genes in whose patients this phenotype was looked for and not seen (1):
- TGFBR1 (transforming growth factor beta receptor 1): Loeys-Dietz syndrome 1 (OMIM:609192, 0/1)

Further genes annotated to more specific terms (33):
- G6PC3 (glucose-6-phosphatase catalytic subunit 3)
- EEFSEC (eukaryotic elongation factor, selenocysteine-tRNA specific)
- GET3 (guided entry of tail-anchored proteins factor 3, ATPase)
- MYH6 (myosin heavy chain 6)
- RRAGC (Ras related GTP binding C)
- CEP295 (centrosomal protein 295)
- CFAP45 (cilia and flagella associated protein 45)
- PRRX1 (paired related homeobox 1)
- PRDM13 (PR/SET domain 13)
- ATP9A (ATPase phospholipid transporting 9A)
- STK4 (serine/threonine kinase 4)
- IDH1 (isocitrate dehydrogenase (NADP(+)) 1)
- NR2F2 (nuclear receptor subfamily 2 group F member 2)
- ATP2B1 (ATPase plasma membrane Ca2+ transporting 1)
- H4C3 (H4 clustered histone 3)
- TRIP4 (thyroid hormone receptor interactor 4)
- ATIC (5-aminoimidazole-4-carboxamide ribonucleotide formyltransferase/IMP cyclohydrolase)
- RBSN (rabenosyn, RAB effector)
- POLR3A (RNA polymerase III subunit A)
- IFT56 (intraflagellar transport 56)
- SHMT2 (serine hydroxymethyltransferase 2)
- COG7 (component of oligomeric golgi complex 7)
- FLII (FLII actin remodeling protein)
- ADK (adenosine kinase)
- CILK1 (ciliogenesis associated kinase 1)
- ZNF668 (zinc finger protein 668)
- FILIP1 (filamin A interacting protein 1)
- PGAP1 (post-GPI attachment to proteins inositol deacylase 1)
- PTF1A (pancreas associated transcription factor 1a)
- EIF4A2 (eukaryotic translation initiation factor 4A2)
- USP18 (ubiquitin specific peptidase 18)
- KDM6B (lysine demethylase 6B)
- H4C9 (H4 clustered histone 9)

Identifier: HP:0001631
Synonyms: An opening in the wall separating the top two chambers of the heart; ASD; Atria septal defect; Atrial septum defect; Atrioseptal defect; Defect in the atrial septum
Parent terms: is a Abnormal cardiac atrium morphology; is a Abnormal atrial septum morphology
Child terms with annotated genes: Secundum atrial septal defect (51); Primum atrial septal defect (4); Sinus venosus atrial septal defect (3); Coronary sinus atrial septal defect (1)
